AGE-RELATED MACULAR DEGENERATION (GEOGRAPHIC ATROPHY)
Homo sapiens, Enrichr library GWAS Catalog 2025

Set type: genes mapped to variants associated with a trait
Resource: https://www.ebi.ac.uk/gwas

Genes (9):
ARMS2, C2, C3, CFB, CFH, CFI, HTRA1, MBP, SOD2
